Factor: TFDP1 (transcription factor Dp-1) (part 1 of 3)
Species: Homo sapiens
Database: GTRD 20.06
Method: at least one ChIP-seq meta-cluster of the factor in the promoter, -1000 to +100 bp from the transcription start site

Bound genes (9279):
URGCP, KIF13A, WDR82, ARRB2, AC020922.4, GIPC2, GUF1, ENSG00000256594, GPSM3, ICAM5, ACTR6, ZNF510, TXNDC15, ERCC6L2-AS1, ENSG00000163156, USE1, WDFY1, NIPAL3, LIG1, ANGEL1, DPP7, ZFAND2B, UTP4, RHBDD2, ATAD5,
VPS45, ENSG00000268790, USP47, DYNLT2, ENSG00000230658, ENSG00000259424, NT5C3A, ARFRP1, LUC7L2, ABHD8, PAOX, POLN, MRPS2, COX7A2L, POC1B-GALNT4, WDR53, CAPN5, SLC60A1, CHMP1A, PSMD11, PRRC2B, AC007881.3, PRMT2, SESN3, HMBS,
MIR5588, CPSF2, AGRN, BARX2, GALE, ENSG00000231856, SLC25A11, ENSG00000283269, IGF2BP2, ZNF878, ATP13A4, CSRNP2, SCCPDH, DBP, CATSPER2P1, EHD1, ENSG00000256632, KBTBD7, CNTN4, PKP4, PRPF40A, NAPG, ZBTB11-AS1, WDFY2, CKMT2-AS1,
ENSG00000269139, SBNO1-AS1, C12orf75, CCNI, LINC01547, MRPS28, ENSG00000254119, KIF26A, RNA5SP324, TMEM135, ACTN3, ZFX-AS1, RAB4A-AS1, NSMCE1-DT, GPSM2, PPP2R5B, TMEM63A, SNORA13, NRF1, LINC01431, RPS6KC1, RNPC3-DT, ARL6, IKZF3, USP42,
WDR31, NBR2, MIR3181, FANCB, STRBP, UPF2, RAC1, AL357033.3, ELF1, ERCC4, ENSG00000245750, MDFI, LGALS1, HSPA9, BTRC, DIMT1, AC145285.3, ANXA4, POLA1, SETDB2, ENSG00000259784, ATP5MF-PTCD1, DUT-AS1, LINC00629, EML6,
HERC2P2, ENSG00000247699, ASPSCR1, SNHG10, SCAI, STAT5B, NR1D2, TBX10, SCO1, NCK1-DT, ENSG00000250535, XBP1, ARHGAP32, RSRC1, VTRNA1-2, RFX5, POLH, ZFP36L2, MAN2C1, INAFM1, DEUP1, DISP2, ACOT7, AC073314.1, RABGEF1,
VCPKMT, CDK5, YDJC, GLOD4, NUCLEOLIN, CENPA, CRACD, ENSG00000256514, NUSAP1, LETM2, GNAI3, TIA1, TKFC, C22orf39, ZNF513, IPO4, FNTA, FKBP3, ARPC5, HOXA10, POLD3, AC100778.3, FASTKD5, ZCCHC7, ZNF697,
FAM86GP, TSNAX-DT, MYL12B, MORN3, YARS1, MATN1-AS1, MYH9-DT, MIR4665, PTCD1, FTH1, RHOC, ETFRF1, MCAT, PAIP2, ENSG00000269921, STAT4-AS1, TNS1, ZNF354A, ENSG00000234391, SELENOH, ENSG00000230555, RPL10, LOC105376944, CTDNEP1, IGSF23,
ENSG00000266824, MYO1B, ESAM, CRLS1, UBC, ATXN2, PKP2, HMMR, ALDH1A2, TYK2, SLIRP-OT1, NOL9, C9orf78, AL357314.1, C17orf75, ZNF700, PGRMC2, GABARAPL1, TAF3, RAB11B, NDFIP1, CEP170, DYNLT2B, CALB2, RPS14,
SMIM14-DT, LMNB2, ARHGDIB, HMGB1, ARL14EP, AUP1, TBC1D2, CDK11B, LRRC58, DPH2, CLDND1, PIGZ, NFKBIA, TM4SF1, SOCS1, FOCAD-AS1, ENSG00000206549, ENSG00000270876, NFYC, TTLL13, TCEA2, KIRREL3, ZNF143-AS1, PARD3B, ENSG00000277108,
SNRPA, HEXA, PPP2R3B, GTSE1, DUSP3, TCERG1, TRMT1L, STRAP, MMD, PHF21A, SLC20A1, PHPT1, AF129408.1, DARS2, YPEL1, NMT2, THAP10, SMG1, LIPT2, NASP, ENSG00000187172, AC064801.1, NAV2, NXF1, ENSG00000242337,
ZFR, LOC124909376, FANCE, ACTR1A, SEMA4B, PPRC1, SPDL1, TMCC2, E4F1, AC130343.2, MIR191, LINC00877, UACA, AL355001.2, AIFM1, FZD4, KLHL32, MRTO4, AC018926.2, ATP23, RTKN2, MCM7, KCNG3, DEK, HPDL,
PLK2, PER1, PTPN13, DDB2, GPX1, EMC1-AS1, TFRC, ATP6V1A, HYOU1, ARRDC4, MOK, CDR2, AC131235.3, FXYD3, FMC1, UXT-AS1, ENSG00000236677, UCKL1, KANK1, NDUFV1, REX1BD, SYNE3-AS1, MRPS16, PIGW, YLPM1,
HJV, POLR2B, CMC2, RBBP6, DTYMK, CRB3, ECT2, RBM33-DT, NDUFB10, SARNP, UROD, MYL5, ZBTB40, GDAP1, CETN3-AS1, PIAS4, ENSG00000273189, TTC28-AS1, XRCC4, TPM1, MIEF2, WDSUB1, OTULIN, OSBPL9, RXYLT1,
AC010271.2, DHDH, ENSG00000272822, HPS5, ENSG00000159216, FOSL1, YME1L1, PRCP, CCDC137P1, PHF19, ZNF614, P4HB, C3orf85, ENSG00000223653, SUCLA2-AS1, KPNA2, AC110769.2, HUS1, CFAP221, CT75, LINC00479, CCN1, MKRN1, TIAM1, BRAF,
ACAA1, SLC37A3, AC074099.1, DPM2, SVIP, RSPH3, LINC01359, NCAPH2, ICMT-DT, HMGCR, TBL3, WDR17, LINC01679, APTX, RPS17, LCA5L, PDIA5, PAF1, ANKMY1, TMEM250, HAX1, C1QL1, NPNT, CTSH, ENSG00000213160,
GLCE, ETV4, RIBC1, PRKACA, DNAJB14, ZBTB11, MAPK7, WEE1, MMS22L, MANBAL, CALR, PDSS2, STRADB, TOE1, RFX5-AS1, SNORD43, CCDC51, AC073050.1, UBE2I, ELAPOR2, ZNF684, ANKRD27, GLB1, TNPO1, NDUFB11,
ANKRA2, NUDC, H4C5, TMPPE, SLC37A4, USP7-AS1, TRPM7, CHORDC1, CEP192, PIGC, ENSG00000279407, KIF11, IPO13, PLEKHA1, HEY2, SYS1-DBNDD2, NAA38, PIAS3, ENSG00000257520, RNA5SP155, STX12, SIVA1, SNRPA1-DT, ZNF624, ANKEF1,
ALKBH5, FZR1, BTNL12P, WARS2-AS1, TOP2B, SLC6A9, IFT57, AKR7A2, ITGB8, CDKL2, TSGA10, AL138831.2, EPOR, MFSD12, DCP2, KBTBD6, FAM171A2, CDKN2C, SIGMAR1, AC068724.1, LTB4R, DIS3, MNS1, LOC102724159, GCHFR,
ADAMTS15, FIZ1, AL158847.1, MIR4716, ACBD7, ENSG00000144785, AP5M1, MET, LINC02453, FBXO9, AC128687.2, PTER, PLEKHH3, AC010205.1, ENSG00000279140, MPHOSPH8, ENSG00000278144, SNRPB, ABLIM2, CALCOCO2, AC016405.2, ANXA2R, ENSG00000273015, ARSI, TM7SF3,
BRIX1, SCD5, HMX3, PSMB1, ENSG00000257800, LINC00853, CDK8, DUSP23, SLAIN1, LINC02846, TSR1, SPRED2, HAUS2, FBXO21, CCP110, SIDT2, XIST, ZNF775, ACSL3, RFC4, STK4, CRIPT, FKBP1A, SLC25A23, GAN,
TPH2, DDX55, CDC25C, ZKSCAN8, RBM12, AC023509.3, DVL2, BAP1, ENGASE, RNVU1-4, DDB1, AL592071.1, SIPA1, NKIRAS1, ENSG00000158169, DGAT2, FKBP5, ARRDC3-AS1, PRNP, CFAP410, AC120024.1, ZNF10, ENSG00000204060, BANP, ENSG00000280890,
AMD1, CCDC102B, SEC61G, PTRH1, MAPK10, CIITA, RBM10, MINDY2, SMG1P1, ACAP3, PSMB9, HNRNPAB, TNFSF9, GLT8D1, CIZ1, WDR36, ENSG00000262304, DMAC2L, UCHL5, CAMLG, ZSCAN5A-AS1, ZNF638, STIMATE, ZBTB3, ATXN2L,
STX5, TFAP4, MAPK8, SIK3, TM4SF5, RNF103, C10orf88B, MRPL45, FAAP24, MIR1205, PSMD6, PPIA, CNOT9, E2F8, GALT, ALKBH7, ZNF184, IGLVI-42, EMC6, ADPRS, AC211476.2, RPS10-NUDT3, NGRN, SBK1, HILPDA-AS1,
MIR933, ZNF891, RHBDF1, CAMK1, EFCAB5, SAP130, HACL1, KDELR2, MMUT, PNN, BCAS2, KLF10, AC142472.1, MIR3680-1, ARMC6, ENSG00000255507, FBXO5, ENSG00000116957, SLC35B1, FAM86JP, XRCC6, SETD5, SIRT2, RNF38, MIR1538,
NCBP1, SDHAP1, MIR4710, IFI6, AC099508.1, TSPO, STK38L, PHF12, KCTD21, AC002310.2, LSM7, ADSL, POU2F1, LINC02614, SBDSP1, ENSG00000279886, ENSG00000215464, CHD8, CEP250, OTUD4, WDR33, TIAL1, RPL24, GABPB1, C9orf85,
POLR3G, NDUFA13, NFX1, CSTF1, PARP11, MICALL1, TPTEP1, PDIK1L, AEBP2, FGF13-AS1, TOM1L1, RLIG1, RRP7A, OPLAH, AP001178.1, PCLO, IGF2BP3, IER2, CHMP4A, SH2D6, VEZF1, LOC100287290, RPL21, VDAC2, PLA2G4D,
RPSA, ENSG00000239969, ENSG00000280187, AAK1, SCAANT1, PAPSS1, RRAS, GTF3A, PRKD1, ANXA6, FHDC1, CEP85, SLC39A11, LPCAT3, STPG2, QARS1, LACTB2-AS1, SINHCAF, RPN2, SLC35A4, GAS2L1, TRADD, SYT8, DIABLO, ZNF843,
IGFL2-AS1, ZNF3, ENSG00000269859, RAB1B, AL356441.1, SEC23A, HNRNPUL2, AIRIM, GPHN, ENSG00000255139, RPP30, CCDC192, TPK1, AC004803.1, KIF2C, BRD4, CENPI, PLA2G6, FBXO48, COPS5, TMEM138, AC010980.1, CORO7-PAM16, ARFGAP3, RFC3,
MCRS1, OSBP2, KIAA1328, RLF, PIPOX, MAPK14, ENSG00000004866, RPUSD3, EML2, ENSG00000229703, ENSG00000283143, ALCAM, SANBR, ENSG00000246560, CRADD, BTG1, SNRNP27, ENSG00000246877, MIMS2, PHYKPL, MAT2B, PLAA, LUC7L, UBR5, NCOA4,
MANF, ZSCAN12, CNTROB, MBTPS2, CLN5, GTF3C5, TMEM107, ARHGEF17, AC137630.3, LTBP4, ZNF57, PTPN18, TRIR, ENSG00000235494, CC2D1A, HEMK1, LOC124906892, FLVCR1-DT, CCDC171, GNPDA2, AKR1D1, AL034548.1, AZI2, PCNA, MRPL40,
CCDC174, FRG1-DT, PAXIP1, CEBPG, SRP14-DT, MIR4470, NTAN1, ST6GALNAC1, TOR2A, CCNE1, SRSF3, AL138831.1, LRRC45, KHDC1, KDM3A, TIPARP, KLF4, GTPBP8, TPRKB, ALG11, HSPBP1, EIF4EBP3, SERTAD1, KLHL18, SART3,
ENSG00000269968, LANCL2, ENSG00000258384, PHF6, ENSG00000233225, CEP43, PNRC1-DT, TTC41P, CFAP53, CEPT1, ATP5PD, TRA2A, NOP56, CHAC1, KMT2B, DEAF1, KANK2, REXO5, LINC02889, AC009495.3, STRIP1, TASOR, ODF2, ABCF1, CKS1B,
ZNF33B, NEK3, GLTC1, WHR1, KBTBD6-DT, NDUFS8, AC009127.1, CENPP, AP2B1, AC026803.2, ADAT1, LINC03015, ACACA, AP3S1, TRDMT1, HASPIN, LARS2, SUPT16H, PTDSS1, UQCR11, RNA5SP283, TBC1D31, PDCD11, DDX11-AS1, MCPH1-DT,
ZBTB45, PRSS12, ENSG00000188086, H2AC12, GTF2IRD2B, GCFC2, MAP4K5, NSFL1C, KCNC3, TUBG2, SMG1P3, RPL26L1, UBQLN1, OXA1L-DT, POLDIP3, ARHGAP45, ILK, MAFF, ALAD, MOB4, SNRPE, ALDH1L2, UPP2, TMEM70, WDTC1,
UBE2W, DDX24, PSORS1C1, ZNF296, DHCR24, WDR93, ROBO3, THUMPD2, ORC1, NLGN1, NSMCE1, RAB5C, AL354707.1, RANBP3-DT, SLC66A1, TMEM160, AC139530.1, ENSG00000268869, TCAM1P, WDR54, BUD31, INTS12, MRPL24, GTF2A1, PPFIA1,
ZWILCH, ENSG00000266904, ENSG00000196605, LINC03146, GATD1-DT, TSNAX, RANBP1, FLAD1, TIGD2, FN3K, SLC17A5, AC022154.1, EMC2, OCLN, TBC1D8-AS1, AC134043.2, UBE2V2, RCHY1, TPM3, USP51, VPS13A, FOXK1, ALDH3B1, SMARCD3, ENSG00000224647,
SOCS5, KATNAL2, ZNF688, ZNF576, PAFAH1B2, TEX9, ENSG00000267740, SNU13, BTBD7, ZNF689, SH2D2A, ZC3H7A, RNA5SP243, CD8A, HIST1H3C, ISM1, STKLD1, INTS5, PXT1, AP003119.3, GPT2, CACTIN, APP-DT, NOA1, AGA,
ENSG00000204860, ENSG00000245910, FABP5P3, ZNF546, THAP11, ZNF766, MGAT1, MAPK8IP3, ZFYVE27, GPATCH11, LPCAT4, HNRNPA3, SEC24A, PPP1R12B, ENSG00000231513, UGCG, SNORD13, PTPN1, ENSG00000269590, ZNF280D, AC074032.1, R3HDML-AS1, HELB, FOXN2, CFAP298-TCP10L,
POU2AF1, TMPRSS4, GPATCH8, RTEL1, NMT1, FGF14-IT1, NCBP2L, MAT2A, SNN, RAD50, AC093620.1, SNORA24, CHCHD1, C2orf69, LOC100288637, POMGNT2, ENSG00000215154, CLASP2, TLN2, BOP1, SYNRG, KHDRBS1, SEMA6A, PRDM8, HLA-F,
AC067930.1, G3BP2, SOCS4, CCNC, H2BC16P, ENSG00000246263, CENPM, SLC25A10, CTCF, ENSG00000258689, VARS2, UQCC1, ARHGEF28, SFT2D3, RRP1, TTC16, PTK7, ENTPD1-AS1, ENSG00000267173, FAM86KP, TANGO2, DROSHA, NBEAL2, ENSG00000225506, TOMM70,
AC009309.1, STOML1, TIGD7, CCDC25, C2CD5, SLC35B4, BRME1, NCSTN, GLRX5, LOC100419318, UPF1, SLC38A10, RIOK1, TXNDC5, PKNOX1, CDCA3, STAM-DT, AC055716.3, Z95114.4, PSTK, ISCA1, DUSP5, EP300-AS1, BCDIN3D, PABIR2,
RPL13A, RAD52, ENSG00000268870, NUP88, HOXA9, BRD8, ADPRM, ATG14, EBF1, RBM12B, ACOX1, PCMTD2, ENSG00000230910, KCTD16, RPPH1, AARS1, PRORSD1P, UVSSA, H2BC13, LRRC8A, LNC-LBCS, FBXO42, TMEM18, ENSG00000267312, SLC7A11-AS1,
ENSG00000214145, AL049796.1, LAMTOR1, ENO3, TXLNA, ENSG00000268133, ENSG00000272894, DGKD, NEMP2-DT, SLC16A10, CETN2, SCAPER, MRPS30-DT, LINC01816, COG8, PLEKHF2, ZNF100, MRPL3, PIN1, CCNT1, DUSP28, JADE1, SH3GL2, PUM1, PHLPP2,
POP4, TES, LOC101929609, AAAS, CHDH, MARCHF8, UBE2M, ZSWIM9, CHD1L, BMAL1, ENSG00000246982, SEC11A, PDLIM5, TMEM126A, DNMT3B, NOP10, CNBD2, CAPZA2, ZNF692-DT, SNX18, GATAD1, SFXN2, AC009133.2, BRCA2, ENSG00000261348,
LOC124905119, USPL1, NBPF9, PTPRA, OPRL1, CTNNA1, GGCX, MBTPS1, DEDD2, SLC25A42, POLRMT, MEX3A, BRK1, POU2F2, ENSG00000267477, MICA, POLR2G, ZNF189, CNN2, ENSG00000250900, TP53, ENSG00000282682, KANSL1-AS1, ZNF502, ENSG00000279708,
MAD2L1, ARL4D, ZNF670, BLOC1S1, Metazoa_SRP, UPP1, AC011498.1, PM20D2, ALOXE3, ENSG00000273269, ARHGAP27, LMBR1, PEX26, RPGRIP1L, AGAP1, PHF20L1, ENSG00000272721, NHERF1, MTFR1L, C8orf48, RUMY1, IMMT, ENSG00000214826, AL133467.2, UGDH-AS1,
CCDC12, ENSG00000196951, WAPL-DT, WSB2, SLC7A7, MGST3, LBR, RAB3A, ACTN2, SPACA5, DKK1, AQR, ANKIB1, PRKCE, P3H1, SERTAD3-AS1, ZFAND6, SSBP4, LINC02226, TNFRSF10B, ANKRD19P, FUNDC2, ABHD3, NSD2, DGAT1,
FBH1, NUP93, ZNF160, ENSG00000279422, CEP44, PDF, LRIG3, PRKCQ, LINC01844, PTK2, NUP62, ENSG00000226314, AC025262.1, CDK5RAP1, RASSF8-AS1, MYO3A, ENSG00000234494, TMSB15B, LIN9, CCNB1, PITPNC1, RABIF, SCAND3, C1orf53, TMEM109-DT,
SMCR8, MAP4, CDYL-AS1, ZDHHC24, EBAG9, ENSG00000260404, DUSP7, ZNF511-PRAP1, SYBU, CDC27, TNKS, NUP50, H2AC14, PSMC3, PLXDC1, DAPK1, TMEM68, SGSM1, MAP3K11, GLUL, ZFHX2, SESN2, SDHAP2, RRM2B, TSPAN14,
PURG, ENSG00000278962, CCDC86, SLC25A36, DHRS4L2, RPL41, AP001412.1, RGMB-AS1, SFXN5, DCXR, GOT1-DT, SRRM2, MORF4L2, ENSG00000184220, AC011815.1, ALKBH4, SREK1IP1, THOC2, IP6K1, ENSG00000276089, MORN1, BSG, MIR6508, EIF2B5, SUV39H2,
DPY19L3-DT, DPY19L2P2, DSN1, EPB41L4B, AC010913.1, LSM2, PKIB, COX6A1, MGA, PEAK1, RC3H1, ATP5MF, IRAK4, CASP10, CRTC1, HMG20A, CHMP4B, LOC124902280, OSER1-DT, PRKRIP1, PMP22, SSRP1, SNORA74B, LINC01775, NABP1,
C1QL4, SARAF, PDZD2, QRICH1, SPIRE2, CDT1, TMEM268, NIFK, MAPK6, CDON, VPS36, RASA3, ENSG00000261242, TBCD, DNAJC5, INTS14, ERCC6L, USF2, NDUFA2, AL109811.4, PDAP1, AC087289.5, LRIG1, CEP95, MZT2B,
ZNF148, CDK2AP2, TMEM67, LYSMD1, BPTF, MFSD1, SET, SENP3, PARP1, DNPH1, SGSM3, SNORD104, PTPRD-DT, COL6A4P1, ATP8B1, SQLE-DT, CDCA4, IGFBP3, DCLRE1C, NIPBL, TSNAXIP1, NT5DC1, RNF213, ENSG00000223725, RPAIN,
MIR2113HG, TGS1, PLCXD1, MBNL3, SURF4, THBS1, GPN3, GPR137, C1QBP, CEP290, MAT1A, UGGT2, DUSP10, ACTN1-DT, PHLDA1, ENSG00000271616, ZBTB7A, YIPF5, NDUFS2, SESTD1, ENSG00000249540, NT5DC3, CETN3, THNSL1, PRPS1,
SMARCA4, PPFIA3, DGUOK, GUK1, HSP90B1, NLRP4, ITGB1-DT, NEDD1, KIF18A, CLPP, EIF2A, CASTOR3P, PAAF1, ANKFY1, ZNF511, KIF14, ATP6V1E1, SMIM20, STAU2, CDK16, GEN1, ENSG00000276718, ENSG00000263293, PDE2A-AS1, SBF1,
GOSR2, TMEM209, ENSG00000248290, ZAR1L, CLCN5, PICART1, TAGAP-AS1, AL023881.1, IER3IP1, SUZ12, TINF2, DRC10, HSPB6, GPX4, LAMTOR5-AS1, PRPF8, GART, OSGEPL1, NUP37, DCUN1D5, TCF12, DFFB, STIM2, KRR1, ORC6,
HOXB3, TRUB2, CCNL2, KCTD6, CYFIP2, AC007250.1, SPESP1, CCDC6, SERTAD3, ABCB8, RGS7, SRBD1, EXOG, CCDC77, RUNX3, CXCR4, TMEM116, EFCAB12, GUSBP1, IL5RA, ATP5ME, SACK1E, CD200, FRMPD1, MLLT10,
ATM, STYX, ACTL8, CCDC106, VTRNA1-1, PTPDC1, U2SURP-AS1, LOC101927702, STIM1, NCAPD3, NUPR1, INO80B-WBP1, NADK2, MSH2, TAS1R1, ADAM29, KANK3, ENSG00000271853, DDX60, ZNF800, HECA, ENSG00000258256, TRMT9B, TMEM62, E2F1,
BET1, UPF3B, NXT1, C2, APEH, KDM2A, RAD51D, GORAB-AS1, SSBP1, KDM4C, AGGF1, MPP2, NUP50-DT, EFHB, PRPF19, ZFAS1, C19orf47, LINC01194, SLC11A2, STRN3, ENSG00000223768, AHRR, RNF41, MCMBP, IKZF5,
TFDP1, ENSG00000255513, CDCA8, SLC12A8, ANXA2, KPNB1-DT, ARHGAP31-AS1, GPBP1, BCL10, AL449266.1, FKBP15, DAZAP1, LSM1, IK, VEGFA, PAX6, BMS1, CLNS1A, BIRC5, RHPN1-AS1, LOC124904795, GMDS, SENP2, TBX18, CCDC28A,
ADPRHL1, DCDC1, HEG1, SPATA2, GID4, VKORC1, ENSG00000233246, ZFPM2, ENSG00000203497, WDR4, ENSG00000214106, YAF2, RHOG, RNU6ATAC, SYTL4, POLR2M, SRI, UBN1, ZNF544, ENSG00000267325, CERT1, BMF, KIF15, PIM1, ENSG00000235151,
UBQLN1-AS1, S100PBP, FAM131C, GOT1, LOC105369885, AC016405.1, ENSG00000254732, RIT1, TUBB4B, FADS2, AP1S1, DMPK, HOOK1, PIK3C2A, OSBPL3, SCARNA2, PEX2, ENSG00000241146, OCIAD1, KIF20A, LINC03102, CHKA, PALS1, REEP4, C8orf88,
TM9SF1, MFGE8, RNMT, FAABTP, RALGAPB, KDM1B, MRPL38, SF3A3, NUP62CL, CFAP20, ENSG00000255568, LRP11, AC005759.1, PIK3R4, ARL2-SNX15, LAMTOR5, INTS7, LOC124902629, DCAF12, SHC1, AIG1, ZNF488, TCAF1, PIP4K2A, AP000936.1,
MRPL13, MYO9B, VCL, ENSG00000282950, RIPK1, USP2, SELL, LDAF1, ZNF644, UFD1, RFWD3, ACADSB, RPL17-C18orf32, SELENOM, PRR14L, EBNA1BP2, FAF1, GSE1, STK32C, C8orf44, ENSG00000270604, ENSG00000234509, LINC02615, DCBLD2, GPR160,
PPP5D1P, AL133232.1, MLF1, C8orf82, NEDD4, CHTOP, ENSG00000257355, PHKG2, FOXA3, SLC25A1, CTSV, RPAP2, HNRNPA0, QNG1, OSBPL8, ENSG00000243024, MEMO1, DMKN, IKZF2, PDS5A, RBM23, LOC105374655, ENSG00000273179, ANKRD54, SSPOP,
ENSG00000267001, MCIDAS, COX5A, ENSG00000255054, ENSG00000198106, MPDU1, ZNF256, SLC27A2, PON3, ZNF691-DT, AC010654.1, ENSG00000120709, ERH, DICER1, NEU1, CTNNBIP1, NFS1, CXCL2, IQCC, FASTKD4, ZNF18, KATNIP, TACR1, AL138762.1, NOP16,
TAFAZZIN, TGOLN2, CEP120, KDM1A, DUS2, PRMT6, ATOX1, TMEM80, LIMK2, C3orf38, CEP63, LINC01716, RMDN1, ENSG00000273249, AC079174.1, TTC33, ENSG00000196741, OXSM, ZC3H6, SNX8, ENSG00000272562, PRR5L, INTS3, PRRC2C, SAMSN1,
LOC105374524, PGAM1, MGAT5, ANKAR, C1GALT1, ENSG00000271849, SNRPF, PLPP5, STX5-DT, UBXN8, SUGT1P4-STRA6LP, THAP7-AS1, INCENP, SWI5, CHMP1B, ARL2BP, GNB1-DT, BUD13-DT, ABCA11P, AC134682.1, ENSG00000220412, AC010997.2, GMCL1, INPP5K, METTL4,
MRPL1, LINC00574, FZD1, NUDT16L1, ENSG00000176933, NAB2, NRBF2, ZC3HC1, REV1, ZDHHC13, ATP6V1C1, ENSG00000256407, PTTG1, FKBPL, DNAH14, DNAAF1, TMEM106C, YTHDC2, GHRHR, ZMYM6, CTNNBL1, ENSG00000258674, PCSK7, CNOT10, ELAVL1,
MPPE1, ACO1, ZBTB18, XPOTP1, STT3B, USP15, CDC16, TET3, SHARPIN, NBEAL1, CNPPD1, ZNF92, ZNF774, ENSG00000277602, AL080276.2, PUS1, TSC22D4, ATF7-NPFF, ORC3, CLP1, RMP24, SIRT5, BARHL1, MRPL32, VIM-AS1,
LAS1L, UBE3C, CDKL5, GCDH, PCOLCE-AS1, SCML1, SDHA, AGPAT3, SOX9-AS1, H2BC6, SNX19, FRG1CP, EOLA2, EID2, ASTN2, TBCB, MIR9-3HG, RAB29, AC133552.5, ITGB1, SNHG3, RNF220, ZFYVE21, TRAPPC3, WASL,
MIS18A, SRPK1, KDM5B, AP000350.5, BRSK2, DCUN1D4, ENSG00000233008, SEPTIN7P9, ENSG00000275069, SRSF11, MIR9-1HG, MFSD6, ALG1L9P, RPE, SLCO2B1, RPS15, ADAM11, SNRPF-DT, SLU7, TMEM165, CCNY, DDX51, ZNF668, WTAP, ZNF326,
SPCS3, PIN1-DT, KDM7A-DT, ENSG00000238287, DSEL-AS1, SLC33A2, MYDGF, MAGT1, ACD, RPL35, RPLP2, LOC101927572, ENSG00000255823, SERTAD2, RPL18A, ZNF730, EIF2S2, CDC7, UBL4A, IFT172, NR1D1, ENSG00000250299, TPD52L2, AC087239.1, DYRK3,
HAUS4, ARHGEF37, NUP93-DT, CEP350, MAPKAP1, ENSG00000270761, SPRTN, COL16A1, PLXNA2, ZNF257, CEP126, ENSG00000226435, SH3BGRL3, AKAP1, CDC45, POLR1F, ENSG00000233203, RPL27, DEPDC7, IFT27, KLF1, TMX1, YEATS4, THTPA, RAB10,
KRT8, ZCRB1, PPP2R5A, EIF2D, PHB2, FBF1, SMG1P5, CCND1, PABIR1, LOC102723324, TTC22, ARHGEF11, SLC30A6-DT, METTL21A, RALGDS, XIAP, TAF9B, TRIM59-IFT80, ACTR1B, ENSG00000145075, PIP4P1, ZNF786, AC135782.3, OTUD3, EIF3K,
FLT3, ENSG00000250938, TBC1D5, B3GNT5, BCL2L13, H2AC21, ANKRD13C-DT, YPEL5, RNASEH2A, ATG4D, ORMDL2, PSMG3, CDK1, ZNF285, FNTB, CEP152, ENSG00000260101, MTRES1, NAPA, PXMP4, AKAP11, ANKRD52, SMIM30, ENSG00000245322, HNRNPUL2-BSCL2,
LARGE1, SGF29, LOC101929270, ZNF839, AL732314.6, ACKR2, TAF1D, CCDC7, TMEM141, AC009126.1, LRRC75A, GRAMD1C, COMTD1, ZNF845, EFCAB6, ENSG00000238290, ENSG00000248101, ENSG00000280186, VPS13B-DT, PACRGL, ANP32E, TTI2, PTBP1, RPS3, RAB11FIP1,
CCDC24, WBP2, TBCEL, ENSG00000255508, COX14, STMN1, CIAO2A, STARD10, ENSG00000272645, AP1AR, SMIM7, TBC1D20, MYG1, MAP3K9-DT, SDF2L1, ZNF526, DDX39A, CCNYL1, CHD3, PDZD11, C1orf21-DT, GPR108, ZBED4, PARD6A, CYTH3,
HIPK2, AASDHPPT, GUCY1B1, BCL2L2, AC079610.1, ARHGAP1, ODAD3, PRDX2, NSUN7, NBN, LOC105371200, SMG6, ADAP2, ERLIN2, RNF31, PARP6, KCTD2, NUDCD1, AC021016.3, NCAPD2, CUL5, ENSG00000236816, SLC16A13, LARP1, ENSG00000229539,
PAX1, AC114812.2, TIPIN, SFPQ, FUCA2, DLG4, NSL1, PTPN12, HCFC2, ITGA7, PTK2B, FASTK, DNAJC9, PDE4A, ATP5PF, SCARNA13, ZW10, SLX4IP, ANO10, VLDLR-AS1, HPS4, PLD1, SKIC2, AC005332.4, CFAP73,
PPM1K-DT, ENSG00000227540, ASNSD1, G3BP1, VAMP2, NICN1, BRIP1, AC004839.2, CUL4B, AP000892.1, PEX1, LINC00339, SHROOM3, EVI2A, DYNC1H1, ZNF248, DGKH, ENSG00000239944, RAMAC, ELP6, MFN2, USP3-AS1, IMMP1L, FAR2, ENSG00000280530,
POC1A, CRLF3, CD247, IFRD2, BCAS4, ENSG00000278077, TRIM36, CLASP1, PHAF1, RASSF6, HMBOX1, ENSG00000257433, MX1, CEP131, IFI16, MLXIP, LINC01409, RBCK1, PTK6, PSMD7-DT, KICS2, EXOC8, LOC105370921, METTL25B, SLC33A1,
SBDS, SAAL1, PDSS1, ITPRIP, KAT14, AC026471.5, LOC101929408, MYO19, TERB1, FOXRED2, FAM86FP, OIP5-AS1, RGMB, C3orf52, EPC1-AS1, FBXO24, NUMBL, SPMIP6, TVP23B, SOD2, OGG1, CHTF18, ETNK1-DT, CREB1, NCK1,
ARMH1, MARK2, RWDD3-DT, DTNA, RNVU1-2, SNORD95, TAFA5, PRDX4, CCAR2, AC005523.1, PC, SMC1A, NDUFA6, NUBP1, SRRM5, PTDSS2, NFKBID, ENSG00000228393, PLAAT1, RNA5SP146, H2BC9, BCAS3, ENSG00000253320, CDKN2A, OIP5,
CLK2, DHFR2, CHERP, TACC3, KCNMB4, LCP1, ZIM2-AS1, NR2C2, STK11, ZNF25, SETD3, PPID, ENSG00000258748, IDI1, MCFD2, RBM17, GNB5, CCDC92B, KMT2C, USP31, LRRC7, PLAUR, SOAT1, RIOK3, LINC01003,
SAXO1, ATP5MG, ATP2A1, PPP1R3E, TOMM34, RANBP9, ENSG00000279744, ERP29, MMS19, ENSG00000229388, TMEM186, CTNNB1, ENSG00000267475, MBLAC2, U47924.2, ENSG00000205794, AC092944.1, HSPA12A, CAPRIN1, CASP8, LRRC20, CCNJ, BNIP2, ENSG00000272192, POTEE,
DKKL1, LEPROT, AC126763.1, ENSG00000159239, AC008115.1, CDCA7L, SGK1, FBP1, UBA52, SF3B6, GTPBP2, HJURP, SNX25, AFF4, ENSG00000250634, LMNB1, NFKBIL1, SEC14L5, ABCA3, MED4, BAHCC1, PPP5C, ENSG00000232874, XKR4-AS1, PRPF38B,
KIF13B, AC233280.1, PPP4R2, ENSG00000140650, SETMAR, BORCS5, HDAC4, SAMD9L, ENSG00000272277, RBM34, MIR4659B, GTF3C6, HIBCH, MAFG, ATG9A, ATP6V1E2, ZNF273, TTLL5, ENSG00000251445, ABCA7, LINC03040, AP3M1, CSGALNACT2-DT, SEPHS1, CEP83-DT,
IFIH1, H3C4, PITRM1, TIFA, CEP55, MAVS, FGGY, TPMT, PIAS1, TMEM254, OVCA2, PET100, ZNF436, MYCL, PPT1, TRIP13, PKN2, TCP1, TMEM115, ENSG00000224505, ACSL4, AC067930.3, AFG3L2, PPA2, C18orf54,
MAN1C1, DNAI1, NPEPPSP1, MAN1B1, MPHOSPH9, SPIN1, KIAA1191, CENPBD1P, ELOVL1, PATL1, AMER1, ATP7B, ING4, ENSG00000260641, SLC25A5, DTWD2, ENSG00000227492, TMEM217, LONP1, SUCLA2, CAT, SH3BGR, IER5L, RDM1P5, ENSG00000280331,
ENSG00000269038, SH3GL1, FBXO43, AL590787.1, HCFC1R1, RPS20, MIR4466, HSD17B12, SAYSD1, FAM193A, MTHFD2, DYNLT3, CCSER2, GMPS, APEX2, CISD1, RPRD2, HPS6, USP38, CCDC38, KHSRP, TP73, PRR16, RPS3A, FBXO46,
ENSG00000255992, RWDD3, TTC23L-AS1, BLM, NBPF3, TMEM42, NDC80, SUN2, SNRNP70, HNRNPA2B1, POT1, APH1B, SLC27A3, PPP2R1A, MAHAC, USF3, ANKRD23, NFKB1, TRMT112, RNF121, MTF2, CENPN, ENSG00000227543, TRIM13, ABCB9,
ENSG00000254271, CAPN7, LOC100130612, NFATC3, AC010336.1, MRPL50, ZNF860, KCNIP2, TYW1, ENSG00000258072, H2AC17, ENSG00000263809, ENSG00000283515, RPL10A, ENSG00000271099, ENSG00000180071, CCNT2, AC005280.1, ILF3-DT, JPT2, ZC3H10, ENTPD2, IFT56, NOL3, IFTAP,
ALG8, YPEL3, MUTYH, L3HYPDH, MOXD1, CREM, CFAP161, TOM1, RASGRP1, MIR5093, VPS33B, AC100793.2, MSH3, SMARCC1, PHF8, DENR, RBSN, GNE, ATP6V0A2, HIRA, ENSG00000228350, PIEZO2, SLC16A7, ASB16-AS1, GPC1,
PPP4R3A, ATP8B2, GTF2F2, TMEM79, TXNL1, RPL37, PFKM, LOXL3, SLC3A2, MAF1, ENSG00000270607, ADSS2, ZXDC, ENSG00000282278, PHOSPHO2, UTP20, CFAP210, MED12L, TPI1P2, CCT3, HPSE, ENSG00000223478, RFC1, RNF144B, MICU1,
GNAS-AS1, GPCPD1, ERG28, ARHGEF12, BTG3, MINK1, ZNF101, KHNYN, APBA1, NLRP11, CELSR3, ITSN1, FIRRM, ENSG00000279539, WDR20, AC020978.4, INKA2-AS1, ENSG00000225138, UMAD1, MBOAT1, TRIM26, ENSG00000064489, ZRANB3, GAR1, ENSG00000163602,
PHOSPHO1, GOLGA2, VPS28, NMNAT3, TRIM35, MTCO3P12, SPOP, THBS3-AS1, EAF2, TMED2, SERF2, DNAJC11, AC116036.2, CACNA2D4, HCP5, ENSG00000226856, SLX9, UNC93B1, P3H4, JKAMP, HNRNPH1, ENSG00000105793, SLC25A6, AL392046.1, GINS2,
ERMP1, CWC15, UBE2L3, ENSG00000227110, FO704657.1, PANK3, ELMOD2, AL033528.2, CDC37L1, TMEM69, RN7SL246P, DEF8, PTGES2, AP4S1, BCKDK, AC063977.6, ENSG00000264070, SMURF2, RNF5, ZNF892, ALDH1B1, SLMAP, ZNF518A, ZNF143, SPNS1,
SLTM, LOC124904890, ZBTB26, SPTBN1, MRS2, PWWP3A, SLC35H1, ELK4, RNFT1, RNF19A, MEI1, MCOLN1, DDX31, AL355472.2, TFPT, MRPL10, ACER3, ENSG00000265888, SLC25A39, CARM1, ENSG00000283208, RNU5D-1, WWOX, VMA21, CALHM6,
PDE2A, BBS7, USP35, SNORD15A, MED25, SACM1L, FAM234A, SMNDC1, DDX46, EXOSC6, NUDT9, ENSG00000119812, PSMG2, TWF2-DT, CABLES2, KLHL12, KCNA3, NSA2, ENSG00000248215, TRMT5, BMP8A, CAMKK1, TSEN34, MRPL44, SRGAP3,
ANKRD49, TTLL4, ENSG00000176124, METTL5, POLR3C, SCD, ATPAF1, DNM2, ENSG00000260519, INTS15, DCTN5, CDK5R1, HEY1, SECISBP2, LRIF1, PTCH1, CBX3, C8orf76, PAICS, DIAPH1, CEP20, MTAP, NOM1, SLC25A45, ABCA5,
UBE2D4, VPS33B-DT, STPG1, PRDM10, DPP9, LOC124903852, SQLE, RAD54L, SCYL3, SRP54, CNKSR2, PCGF2, ENSG00000269533, ENSG00000254973, SEC11C, MZF1, ENSG00000282995, ENSG00000261514, RAB11FIP5, MINCR, ENSG00000272663, LAP3, EME2, ENSG00000282836, NUB1,
IQGAP3, MIR4638, TRMO, DPY19L3, PDE8A, NANOS1, ENSG00000271002, LIPG, NOX5, KIAA1958, TBC1D22B, GLS2, GNA13, TRIM5, AKAP1-DT, SEMA6C, VRK2, ENSG00000259404, FAM53A, AC008734.2, PXMP2, ARL4C, IRF2BPL, ENSG00000277460, NSMCE4A,
FICD, CARHSP1, ENSG00000279212, CCT6P1, HTT-AS, PPM1K, CDK13, AP000282.1, SGTB, PABPC1L, MED29, RAD9A, DOHH, INKA2, GYG1, RPA3, FZD4-DT, UBE2D3, ENSG00000272524, TP53BP2, PGP, DLGAP5, ZBED11, RNF149, FXYD5,
SMKR1, ENSG00000225675, METTL3, ENSG00000178636, UBAP2L, GCSAML, INTS10, ZNF311, TRMU, SDF2, TMEM143, CCNO, LPIN3, ZC3H14, MTCH1, ENSG00000270149, NAA16, RNVU1-15, ATF2, HNRNPH2, PAPOLA, RASSF1-AS1, SMPD4, AL691482.3, DSCAM-AS1,
LINC00426, FAM120A, ITPRID2, CTDSP1, ZNF680, DIP2B, HDIP1, ZBTB37, GATC, RPIA, RPAP3, UNC79, API5, IMPACT, ENSG00000234775, ENSG00000260774, RPL5, NDFIP2, AL020997.2, ATP2A2, RBM28, ERI3, AC108134.2, RBM6, WDR35,
TMPO-AS1, AGTPBP1, BCL7C, MCM4, ENSG00000228624, SRR, GORASP1, MAD2L1BP, APBB2, ENPP3, AURKAIP1, ENSG00000272693, RBM15-AS1, CEP89, H4C4, CRKL, AF129075.2, ELOC, SCLT1, KNSTRN, AC010761.5, OGFOD2, FADD, BAZ1A-AS1, PPP1R18,
KPNA1, BNIP3L, LSM5, PIP5K1C, PTGES3L, DIS3L, ENSG00000251131, HCG15, ARL16, AGPS, HADH, AC006026.3, P2RY1, LOC105371083, FAHD2A, VWDE, MIR4449, ZNF558, NCOR1, ZC3H12C, NDUFAF2, NDST2, MCPH1, ACBD4, AC007834.1,
PLSCR4, TGIF1, SIKE1, NR1H2, SAFB, TMED9, COX20, ZMAT2, ATP1A1, AC254629.1, POLR1E, ZNF44, DALRD3, ZNF652, CMTR2, ENSG00000272762, PRKCQ-AS1, MORC3, DENND4C, PDK1, TAF5L, TOMM40, ZNF785, ZSCAN29, ENSG00000253445,
SKIDA1, TEX261, ZSCAN31, SPOUT1, TNFRSF8, LYRM7, EIF2AK3, HAT1, PATZ1, TMA16, ANKZF1, AKT1S1, ENSG00000268784, POLE2, MRFAP1L2, VRK3, MTO1, ZBTB5, SUGT1-DT, CYP46A1, TRIQK, H2AZ2, CENPW, MIR600HG, BSPRY,
USP1, P4HA1, ENSG00000248587, KAZALD1, ENSG00000270269, GFM1, ATP6AP2, DACT3-AS1, APBB1IP, SP8, SHLD2, TNIP2, YWHAE, AC010761.2, OGFOD1, ZNRF2, AL358933.1, CSAD, ZNF706, CEP76, NR3C1, ENSG00000226659, NFKB2, AGAP2-AS1, PRDX1,
PARK7, PPWD1, TMEM161A, MAPK3, DENND1A, RPUSD1, ENSG00000274322, UAP1, NCOA5, TOP1, SUCLG1, WDR6, NUCB2, ENSG00000176700, ENSG00000279086, SNRPG, ENSG00000259899, SMC1B, HMGN3, TROAP, ENSG00000256646, NBR1, VMA22, DMTF1-AS1, MRPS15,
ZSCAN16-AS1, ATF1, GUSBP2, VSTM2A, CPT2, ENSG00000255254, ZC3H13, TMEM219, RPL13AP5, CFAP298, ECE2, EIF1AX, RING1, ZNF740, SPC24, AC005229.4, ENSG00000267676, GGACT, NAA40, BTAF1, BET1L, TBL2, ENSG00000196096, APAF1, GFI1,
UBE2V1, ENSG00000272195, ENSG00000256206, ZC3H12A, DNAJB5, POP5, MGAT4B, SF3B3, ENSG00000280367, PEX11A, PCF11, KCNH2, EIF4A3, SPCS2, H2AZ1, RHEBL1, KRAS, HEATR5A-DT, ULK4, PPP3R1, PTGS2, SP4, C10orf88, ENSG00000145979, AFF4-DT,
ZNF66, XKR9, H3C7, MNX1, LINC01559, DLC1, UXT, MAFA, TRIM16, ADI1, SESN1, PTGES3, TFEB, ENSG00000224167, ATP8B1-AS1, FUT4, PIK3AP1, ERBB2, SRPRA, TTLL7, THOP1, FGFR2, TYMS, SUMO2, ENSG00000230185,
VGLL4, ENSG00000267699, ENSG00000255198, ALG13, ENSG00000231643, HNRNPU, SLC44A2, B3GNT4, ENSG00000229498, GPR3, TENT5B, PTPN4, ENSG00000144455, WDR7, LOC391092, UTP14A, DOLPP1, PDE7A, DCAF1, ZNF83, MIDN, BTBD10, HDAC6, HNRNPDL, RPL7,
ENSG00000236269, PLAGL2, RP2, AGK-DT, SKIC8, C16orf95-DT, CLCN7, VIPR1, ENSG00000233937, SPINDOC, SHMT2, APP, USP5, TRIM15, ENSG00000277142, NIT1, NSUN4, NDUFAF3, ENSG00000260526, CTU1, PRPF3, RAB1A, TRMT11, SGO2, RALGAPA2,
WDR97, TLK1, NIFK-AS1, PLEKHA7, MAST1, ENSG00000267228, ENSG00000267852, SPATA33, PRIMPOL, VPS11, ENSG00000168852, LSR, AP001432.1, NR2C1, HEMK2, ENO1-AS1, TNRC6C, TNPO2, RANBP2, PCYOX1L, MPLKIP, RPS4XP16, NRBP1, KLRG1, LOC124904917,
ENSG00000262633, ZNF613, UBE2F, LRBA, GLRA1, TMED7-TICAM2, ENSG00000265008, MRPS11, LARP7, NME6, SLC35B2, SNX10-AS1, SAXO6, PNRC2, CNP, VTA1, SLC39A1, YWHAH-AS1, HMG20B, XTBD1, KATNA1, PSME3, ARL5A, GSTA4, ZNF317,
ENSG00000248161, BLOC1S5, NEK4, C17orf100, ABCB6, SMYD4, MYL6, ZNF675, AL645939.4, CALM1, MEF2A, ENSG00000263020, MACIR, SHPK, NRXN3, ZNF302, ABITRAM, MAP2K3, CBY1, FZD5, FLT3LG, ENSG00000226644, ENSG00000263307, COPS7B, ZNF738,
SERPINE2, NUP43, PASK, HNRNPUL1, UBAC2-AS1, LINC03057, TMEM101, DOCK3, NSUN3, TNS3, OTULIN-DT, VASH2, TRAFD1, ZNF484, TEFM, RNA5SP60, ALOX5, DIRAS2, RBM14-RBM4, TSPYL2, CHP1, CC2D1B, CAMK2N2, TPGS2, ABCC4
